trehalose biosynthetic process
Candidozyma auris, Gene Ontology annotations

The chemical reactions and pathways resulting in the formation of trehalose, a disaccharide that consists of two molecules of glucose and is isomeric with sucrose.

Identifier: GO:0005992
Synonyms: mycose biosynthesis; mycose biosynthetic process; mykose biosynthesis; mykose biosynthetic process; trehalose anabolism; trehalose biosynthesis
Parent terms: is a trehalose metabolic process; is a disaccharide biosynthetic process
Aspect: biological process
Evidence codes: IEA electronic annotation

Genes annotated directly (3):
- CJI97_000776: acts upstream of or within, IEA
- CJI97_002357: acts upstream of or within, IEA
- CJI97_002534: acts upstream of or within, IEA
